Organism: Xenopus laevis
Source: Alliance of Genome Resources disease annotations
Evidence codes: IEA electronic annotation

Associated genes (31):
- acta1.L (actin, alpha 1, skeletal muscle L homeolog): implicated via orthology, IEA based on ACTA1 (Hsa)
- acta1.S (actin, alpha 1, skeletal muscle S homeolog): implicated via orthology, IEA based on ACTA1 (Hsa)
- capn3.L (calpain 3 L homeolog): implicated via orthology, IEA based on CAPN3 (Hsa)
- capn3.S (calpain 3 S homeolog): implicated via orthology, IEA based on CAPN3 (Hsa)
- cav3.2.L (caveolin 3, gene 2 L homeolog): implicated via orthology, IEA based on CAV3 (Hsa)
- cav3.2.S (caveolin 3, gene 2 S homeolog): implicated via orthology, IEA based on CAV3 (Hsa)
- cav3.L (caveolin 3, gene 1 L homeolog): implicated via orthology, IEA based on CAV3 (Hsa)
- chkb.L (choline kinase beta L homeolog): implicated via orthology, IEA based on CHKB (Hsa)
- chkb.S (choline kinase beta S homeolog): implicated via orthology, IEA based on CHKB (Hsa)
- col6a3.L (collagen type VI alpha 3 chain L homeolog): implicated via orthology, IEA based on COL6A3 (Hsa)
- col6a3.S (collagen type VI alpha 3 chain S homeolog): implicated via orthology, IEA based on COL6A3 (Hsa)
- fkrp.L (fukutin related protein L homeolog): implicated via orthology, IEA based on FKRP (Hsa)
- fktn.S (fukutin S homeolog): marker via orthology, IEA based on FKTN (Hsa)
- lama2.L (laminin subunit alpha 2 L homeolog): implicated via orthology, IEA based on LAMA2 (Hsa)
- myh8.L (myosin, heavy chain 8, skeletal muscle, perinatal L homeolog): marker via orthology, IEA based on MYH8 (Hsa)
- myot.L (myotilin L homeolog): implicated via orthology, IEA based on MYOT (Hsa)
- myot.S (myotilin S homeolog): implicated via orthology, IEA based on MYOT (Hsa)
- pomgnt1.L (protein O-linked mannose N-acetylglucosaminyltransferase 1 (beta 1,2-) L homeolog): implicated via orthology, IEA based on POMGNT1 (Hsa)
- pomgnt1.S (protein O-linked mannose N-acetylglucosaminyltransferase 1 (beta 1,2-) S homeolog): implicated via orthology, IEA based on POMGNT1 (Hsa)
- pomt1.S (protein-O-mannosyltransferase 1 S homeolog): implicated via orthology, IEA based on POMT1 (Hsa)
- pomt2.L (protein-O-mannosyltransferase 2 L homeolog): implicated via orthology, IEA based on POMT2 (Hsa)
- sgca.L (sarcoglycan alpha L homeolog): implicated via orthology, IEA based on SGCA (Hsa)
- sgcb.L (sarcoglycan beta L homeolog): implicated via orthology, IEA based on SGCB (Hsa)
- sgcb.S (sarcoglycan beta S homeolog): implicated via orthology, IEA based on SGCB (Hsa)
- sgcd.L (sarcoglycan delta L homeolog): implicated via orthology, IEA based on SGCD (Hsa)
- sgcd.S (sarcoglycan delta S homeolog): implicated via orthology, IEA based on SGCD (Hsa)
- syne1.L (spectrin repeat containing, nuclear envelope 1 L homeolog): implicated via orthology, IEA based on SYNE1 (Hsa)
- syne1.S (spectrin repeat containing, nuclear envelope 1 S homeolog): implicated via orthology, IEA based on SYNE1 (Hsa)
- tnf.L (tumor necrosis factor L homeolog): marker via orthology, IEA based on TNF (Hsa)
- tnf.S (tumor necrosis factor S homeolog): marker via orthology, IEA based on TNF (Hsa)
- trim32.L (tripartite motif containing 32 L homeolog): implicated via orthology, IEA based on TRIM32 (Hsa)

Further genes annotated to more specific terms (122):
- scn4a.S (sodium channel, voltage gated, type IV alpha subunit S homeolog)
- timp2.L (TIMP metallopeptidase inhibitor 2 L homeolog)
- bet1.S (Bet1 golgi vesicular membrane trafficking protein S homeolog)
- pfkm.S (phosphofructokinase, muscle S homeolog)
- emd.S (emerin S homeolog)
- tcap.S (titin-cap S homeolog)
- lmna.L (lamin A/C L homeolog)
- sgcg.L (sarcoglycan gamma L homeolog)
- ano5.L (anoctamin 5 L homeolog)
- crppa.L (CDP-L-ribitol pyrophosphorylase A L homeolog)
- vcp.S (valosin containing protein S homeolog)
- vcp.L (valosin containing protein L homeolog)
- tcap.L (titin-cap L homeolog)
- tnpo3.S (transportin 3 S homeolog)
- hnrnpa2b1.L (heterogeneous nuclear ribonucleoprotein A2/B1 L homeolog)
- vdr.L (vitamin D receptor L homeolog)
- anxa11.S (annexin A11 S homeolog)
- col12a1.L (collagen, type XII, alpha 1 L homeolog)
- dnajb6.S (DnaJ heat shock protein family (Hsp40) member B6 S homeolog)
- inpp5k.L (inositol polyphosphate-5-phosphatase K L homeolog)
- hnrnpa1.L (heterogeneous nuclear ribonucleoprotein A1 L homeolog)
- pitx2.L (paired like homeodomain 2 L homeolog)
- des.2.L (desmin, gene 2 L homeolog)
- itga7.S (integrin subunit alpha 7 S homeolog)
- syne2.L (spectrin repeat containing, nuclear envelope 2 L homeolog)
- smchd1.L (structural maintenance of chromosomes flexible hinge domain containing 1 L homeolog)
- rxylt1.S (ribitol xylosyltransferase 1 S homeolog)
- ano5.S (anoctamin 5 S homeolog)
- emd.L (emerin L homeolog)
- jag2.L (jagged 2 L homeolog)
- dmpk.L (DM1 protein kinase L homeolog)
- col6a1.L (collagen, type VI, alpha 1 L homeolog)
- popdc3.S (popeye domain containing 3 S homeolog)
- egf.L (epidermal growth factor L homeolog)
- sgcg.S (sarcoglycan gamma S homeolog)
- popdc3.L (popeye domain containing 3 L homeolog)
- rbfox2.S (RNA binding fox-1 homolog 2 S homeolog)
- tor1aip1.L (torsin A interacting protein 1 L homeolog)
- col6a2.S (collagen, type VI, alpha 2 S homeolog)
- fhl1.L (four and a half LIM domains 1 L homeolog)
- celf1.L (CUGBP Elav-like family member 1 L homeolog)
- hmgcr.S (3-hydroxy-3-methylglutaryl-CoA reductase S homeolog)
- jag2.S (jagged 2 S homeolog)
- dag1.S (dystroglycan 1 S homeolog)
- gosr2.L (golgi SNAP receptor complex member 2 L homeolog)
- ldb3.L (LIM domain binding 3 L homeolog)
- col6a1.S (collagen, type VI, alpha 1 S homeolog)
- hmgcr.L (3-hydroxy-3-methylglutaryl-CoA reductase L homeolog)
- des.2.S (desmin, gene 2 S homeolog)
- timp2.S (TIMP metallopeptidase inhibitor 2 S homeolog)
- b4gat1.L (beta-1,4-glucuronyltransferase 1 L homeolog)
- gmppb.L (GDP-mannose pyrophosphorylase B L homeolog)
- pomgnt2.L (protein O-linked mannose N-acetylglucosaminyltransferase 2 (beta 1,4-) L homeolog)
- gipc1.L (GIPC PDZ domain containing family member 1 L homeolog)
- anxa11.L (annexin A11 L homeolog)
- matr3.S (matrin 3 S homeolog)
- selenon.L (selenoprotein N L homeolog)
- hnrnpdl.L (heterogeneous nuclear ribonucleoprotein D like L homeolog)
- des.S (desmin, gene 1 S homeolog)
- snupn.L (snurportin 1 L homeolog)
- pabpn1.S (poly(A) binding protein, nuclear 1 S homeolog)
- trip4.L (thyroid hormone receptor interactor 4 L homeolog)
- pomk.L (protein-O-mannose kinase L homeolog)
- pitx2.S (paired like homeodomain 2 S homeolog)
- gne.L (glucosamine (UDP-N-acetyl)-2-epimerase/N-acetylmannosamine kinase L homeolog)
- hnrnpa1.S (heterogeneous nuclear ribonucleoprotein A1 S homeolog)
- selenon.S (selenoprotein N S homeolog)
- pfkm.L (phosphofructokinase, muscle L homeolog)
- trappc11.S (trafficking protein particle complex subunit 11 S homeolog)
- matr3.L (matrin 3 L homeolog)
- col12a1.S (collagen, type XII, alpha 1 S homeolog)
- smchd1.S (structural maintenance of chromosomes flexible hinge domain containing 1 S homeolog)
- vwa1.S (von Willebrand factor A domain containing 1 S homeolog)
- tnpo3.L (transportin 3 L homeolog)
- flnc.S (filamin C S homeolog)
- trappc11.L (trafficking protein particle complex subunit 11 L homeolog)
- plec.S (plectin S homeolog)
- hnrnpdl.S (heterogeneous nuclear ribonucleoprotein D like S homeolog)
- lrif1.L (ligand dependent nuclear receptor interacting factor 1 L homeolog)
- vdr.S (vitamin D receptor S homeolog)
- dok7.L (docking protein 7 L homeolog)
- lrp12.L (LDL receptor related protein 12 L homeolog)
- dmpk.S (DM1 protein kinase S homeolog)
- popdc1.S (popeye domain cAMP effector 1 S homeolog)
- tmem43.L (transmembrane protein 43 L homeolog)
- slc25a4.L (solute carrier family 25 member 4 L homeolog)
- pabpn1.L (poly(A) binding protein, nuclear 1 L homeolog)
- vwa1.L (von Willebrand factor A domain containing 1 L homeolog)
- des.L (desmin, gene 1 L homeolog)
- scn4a.L (sodium channel, voltage gated, type IV alpha subunit L homeolog)
- flnc.L (filamin C L homeolog)
- mtap.L (methylthioadenosine phosphorylase L homeolog)
- dnajb6.L (DnaJ heat shock protein family (Hsp40) member B6 L homeolog)
- lrp12.S (LDL receptor related protein 12 S homeolog)
- rbfox2.L (RNA binding fox-1 homolog 2 L homeolog)
- rilpl1.L (Rab interacting lysosomal protein-like 1 L homeolog)
- hnrnpa2b1.S (heterogeneous nuclear ribonucleoprotein A2/B1 S homeolog)
- nos1.L (nitric oxide synthase 1 L homeolog)
- slc25a4.S (solute carrier family 25 member 4 S homeolog)
- sqstm1.L (sequestosome 1 L homeolog)
- fhl1.S (four and a half LIM domains 1 S homeolog)
- large1.L (LARGE xylosyl- and glucuronyltransferase 1 L homeolog)
- bet1.L (Bet1 golgi vesicular membrane trafficking protein L homeolog)
- col6a2.L (collagen, type VI, alpha 2 L homeolog)
- asah1.L (N-acylsphingosine amidohydrolase (acid ceramidase) 1 L homeolog)
- dag1.L (dystroglycan 1 L homeolog)
- b3galnt2.L (beta-1,3-N-acetylgalactosaminyltransferase 2 L homeolog)
- lmna.S (lamin A/C S homeolog)
- plec.L (plectin L homeolog)
- celf1.S (CUGBP Elav-like family member 1 S homeolog)
- gne.S (glucosamine (UDP-N-acetyl)-2-epimerase/N-acetylmannosamine kinase S homeolog)
- ldb3.S (LIM domain binding 3 S homeolog)
- pla2g6.S (phospholipase A2 group VI S homeolog)
- large1.S (LARGE xylosyl- and glucuronyltransferase 1 S homeolog)
- popdc1.L (popeye domain cAMP effector 1 L homeolog)
- nos1.S (nitric oxide synthase 1 S homeolog)
- gosr2.S (golgi SNAP receptor complex member 2 S homeolog)
- itga7.L (integrin subunit alpha 7 L homeolog)
- rilpl1.S (Rab interacting lysosomal protein-like 1 S homeolog)
- dok7.S (docking protein 7 S homeolog)
- pla2g6.L (phospholipase A2 group VI L homeolog)
- gmppb.S (GDP-mannose pyrophosphorylase B S homeolog)

Disease: muscular dystrophy
A myopathy is characterized by progressive skeletal muscle weakness degeneration.
Identifier: DOID:9884
Synonyms: muscular dystrophies; myodystrophica; myodystrophies; myodystrophy
Parent terms: is a myopathy
Child terms with annotated genes: congenital muscular dystrophy (42); oculopharyngodistal myopathy (5); autosomal recessive distal hereditary motor neuronopathy 7 (2); oculopharyngeal muscular dystrophy (2); distal myopathy (17); glycogen storage disease VII (2); Duchenne muscular dystrophy (10); limb-girdle muscular dystrophy (75); Emery-Dreifuss muscular dystrophy (10); facioscapulohumeral muscular dystrophy (5); myotonic disease (14)
